Organism: Danio rerio
Source: Alliance of Genome Resources disease annotations
Evidence codes: IEA electronic annotation

Associated genes (1):
- mief2 (mitochondrial elongation factor 2): implicated via orthology, IEA based on MIEF2 (Hsa)

Disease: combined oxidative phosphorylation deficiency 49
A combined oxidative phosphorylation deficiency that has material basis in homozygous or compound heterozygous mutation in the MIEF2 gene on chromosome 17p11.2.
Identifier: DOID:0112110
Synonyms: COXPD49
Parent terms: is a autosomal recessive disease; is a combined oxidative phosphorylation deficiency
